GO term: demethylation
Species: Dictyostelium discoideum
Database: Gene Ontology annotations
Description: The process of removing one or more methyl groups from a molecule.
Identifier: GO:0070988
Parent terms: is a metabolic process
Child terms with annotated genes: protein demethylation (1); oxidative demethylation (1)
Aspect: biological process
Evidence codes: IEA electronic annotation

Genes annotated directly (1):
- DDB_G0293582 (2-oxoglutarate and Fe-dependent oxygenase family protein): involved in, IEA

Further genes annotated to more specific terms (2):
alkB, ppme1
